Set: SNU503
Species: Homo sapiens
Database: Harmonizome dataset CCLE Cell Line Gene CNV Profiles
Description: cell line derived from large_intestine (Cancer Cell Line Encyclopedia)
Set type: cell line
Association: gene-cell line associations by copy number variation of gene across cell lines
Measurement: copy number variation by microarray

High copy number (998):
ASPRV1, TGFA, ARHGAP25, VAX2, PNO1, BMP10, DNAAF10, SNORA36C, ANKRD53, CNRIP1, SNRNP27, CD207, LOC100133920, NFU1, PLEK, PROKR1, PPP3R1, TEX261, MXD1, OR7E91P, GFPT1, FIGLA, ATP6V1B1, CLEC4F, CYP26B1,
EGR4, LBX2, TLX2, LBX2-AS1, PCGF1, TPRKB, DUSP11, DGUOK, C2orf78, ACTG2, STAMBP, HK2, DOK1, WBP1, MOGS, LOXL3, HTRA2, DQX1, TET3, TTC31, MRPL53, AUP1, CCDC142, MTHFD2, M1AP,
BOLA3-DT, BOLA3, SEMA4F, MOB1A, INO80B-WBP1, RTKN, WDR54, C2orf81, INO80B, POLE4, SNRPG, PCYOX1, TIMCC, TIA1, AAK1, DCTN1-AS1, SLC4A5, DCTN1, C1D, LRRTM1, GMCL1, ANXA4, MIR5000, EVA1A, TACR1,
LHCGR, STPG4, STON1, CALM2, TMEM247, FOXN2, LINC01119, CRIPT, LINC01118, ATP6V1E2, PIGF, RHOQ, MCFD2, PPP1R21, MSH6, SOCS5, FBXO11, TTC7A, PRKCE, MIR4264, REG3G, REG1A, REG1B, PAIP2B, ZNF638,
DYSF, MPHOSPH10, ALMS1, NAT8, ADD2, MIR4778, GKN2, FBXO48, LOC644838, MEIS1-AS3, MIR3126, ANTXR1, ETAA1, EMX1, RAB11FIP5, SPR, SMYD5, NOTO, CCT7, PRADC1, FBXO41, NAT8B, PCBP1, PCBP1-AS1, LINC01816,
LGALSL, SERTAD2, MIR4434, C2orf42, LOC339807, AFTPH, LINC00309, DBIL5P2, VRK2, FANCL, RAB1A, SLC1A4, LOC400958, CEP68, ACTR2, CFAP36, ERLEC1, CHAC2, MIR3682, GPR75, PSME4, BCYRN1, FSHR, MTIF2, RPS27A,
CLHC1, PRORSD1P, PPP4R3B, PNPT1, SNAR-H, EPCAM, MIR559, KCNK12, MSH2, EPAS1, GTF2A1L, STON1-GTF2A1L, GKN1, C3orf36, RAB6B, MIR217, MIR216A, EFEMP1, CCDC85A, STAG1, SLC35G2, NCK1, IL20RB, MIR216B, REG1CP,
REG3A, FAM161A, CCT4, SFXN5, MDH1, UGP2, VPS54, LOC100132215, OTX1, WDPCP, GCFC2, SPRED2, LINC01122, BCL11A, GPR75-ASB3, ASB3, TSPYL6, HEMGN, TRMO, FOXE1, PCCB, DBR1, A4GNT, NME9, ARMC8,
CLDN18, ANAPC13, KY, CEP63, SLC25A36, NMNAT3, RBP2, RBP1, CTNNA2, EPHB1, TRIM42, RPL23AP32, EHBP1, TMEM17, ALMS1P1, APLF, DEMA1, LOC339803, SANBR, PEX13, MSL2, SOX14, MRAS, PRR23B, PRR23C,
FOXL2NB, FOXL2, PRR23A, RTN4, EML6, CIMIP6, MIR4432, PISRT1, BPESC1, NUBPL, SLCO2A1, PXYLP1, DZIP1L, MRPS22, COPB2, SPSB4, COMMD1, XPO1, MIR5192, B3GNT2, AHSA2P, PUS10, PPP2R3A, AMOTL2, MIR4788,
RNF7, GRK7, ATP1B3, RASA2, FAIM, CEP70, DIPK2A, ZBTB38, PYDC2, XRN1, CCDC50, DIPK1A, SNORA66, RPL5, REL-DT, PAPOLG, REL, SNORA70B, MEIS1, EXOC6B, USP34, NAGK, ESYT3, PELI1, TRA2B,
IGF2BP2-AS1, DGKG, LOC253573, RYK, ETV5, GMNC, PIK3CB, LOC100507389, PAQR9, LOC100289361, SLC9A9-AS1, CHST2, U2SURP, TRPC1, MIR548AQ, GK5, UTS2B, OSTN, MAP3K13, NMRAL2P, PLS1, CLDN16, TMEM207, SERPINA12, SERPINA9,
ARL15, CLDN1, LSG1, FAM43A, MGC2889, ATP13A5, PLAAT1, CLSTN2, PLSCR2, ATP13A3, PLSCR5, GP5, ATP13A3-DT, PLSCR4, LRRC15, CPN2, LINC00887, HES1, PLOD2, PLSCR1, ADIPOQ-AS1, TMEM44-AS1, TMEM44, IGF2BP2, EHHADH-AS1,
EHHADH, TFDP2, ZIC1, ZIC4, SENP2, XXYLT1, PRIMA1, TMEM41A, SNORD2, ADIPOQ, KNG1, LIPH, ATR, P2RY13, USP12, LOC100507391, P3H2, RTP1, ALK, DNAJB11, PCOLCE2, FETUB, AHSG, MRPL19, SPTBN1,
DDX24, ASB2, OTUB2, CCDC197, FAM181A, FAM181A-AS1, IFI27L1, IFI27, IFI27L2, SERPINA10, PPP4R4, SERPINA6, SERPINA1, CRYGS, TBCCD1, TNK2, ST6GAL1, LPP-AS2, FLJ42393, SIAH2, GPR87, OPA1-AS1, IL1RAP, EPHB3, SNAR-I,
AGTR1, CPA3, CPB1, GPR171, P2RY14, MIR944, MIR1248, SNORA81, SNORA63, SNORA4, MAGEF1, SNORD66, CHRD, THPO, POLR2H, FAM131A, CLCN2, IGSF10, MIR5186, P2RY12, ERICH6, NRXN1, LINC02877, TMEM14EP, LOC647323,
DPPA2P3, RTP4, RPL39L, MASP1, SST, RTP2, NAALADL2-AS3, LOC100131635, BCL6, WWTR1-AS1, DVL3, ABCF3, HTR3D, ABCC5-AS1, AP2M1, EIF2B5, ABCC5, HTR3E, VWA5B2, ALG3, MIR1224, CAMK2N2, ECE2, VPS8, OPA1,
ACAP2, C3orf70, CLRN1, CLRN1-AS1, EIF4G1, PSMD2, DHX36, GPR149, RFC4, EIF4A2, PFN2, LOC646903, ARHGEF26, RNF13, COMMD2, ANKUB1, PARL, MAP6D1, WWTR1, TM4SF4, ECT2, NCEH1, SPATA16, TM4SF1, TM4SF18,
MBNL1-AS1, AADACL2, LRRTM4, MME, AADACP1, MIR4797, DLG1-AS1, P2RY1, PAK2, CEP19, RAP2B, SENP5, PIGX, EIF2A, SERP1, MELTF-AS1, GYG1, HTR3C, DNAH14, CLEC18C, LPP, HLTF-AS1, HLTF, HPS3, ARHGEF26-AS1,
CP, UNC79, MED12L, KLHL24, MELTF, TMEM212, GHSR, TNFSF10, LOC100507537, BDH1, SLC33A1, AADAC, PCYT1A, LINC00885, TM4SF19-DYNLT2B, DYNLT2B, TM4SF19, SLC51A, ZDHHC19, TPRG1-AS2, TPRG1, MIR4789, UBXN7, RNF168, SMCO1,
WDR53, SLITRK3, MBNL1, NCBP2, FYTTD1, NCBP2AS2, NRROS, SUCNR1, GMPS, PIGZ, TSC22D2, PLCH1, PEX5L, SELENOT, SHOX2, RSRC1, YEATS2, SERPINI2, TRIM59, PLD1, ACYP2, MCCC1, DCUN1D1, SSR3, ATP11B,
B3GNT5, LAMP3, KLHL6, KCNAB1-AS2, KCNAB1-AS1, RPL35A, KCNAB1, MFSD1, RARRES1, LXN, GFM1, MIR3919, IQCJ, USP13, MRPL47, ACTL6A, NDUFB5, ATP13A4, LRCH3, MIR922, LRRC77P, GNB4, MFN1, ZNF639, KCNMB3,
TTC14, CCDC39, OTOL1, MLF1, ZBBX, LINC01192, PDCD10, SCARNA7, KPNA4, C3orf80, IFT80, MIR16-2, MIR15B, SMC4, FGF12, TIPARP-AS1, TIPARP, HRG, ARL14, B3GALNT1, RUBCN, RPL22L1, EIF5A2, SPTSSB, PPM1L,
LMLN, IL12A, SERPINI1, PA2G4P4, LINC00886, SLC66A1LP, PTX3, MIR551B, GOLIM4, ZMAT3, BCHE, DNAJC19, FXR1, WDR49, MIR569, TBL1XR1, NMD3, SNHG33, MCF2L2, LOC1720, DRC9, SCHIP1, IQCJ-SCHIP1, VEPH1, ANKRD18DP,
CCNL1, LINC00881, LINC00880, KDM3A, MISO1, CHMP3, ALDH1L2, SLC2A2, LOC90784, TNIK, MIR4779, MRPL35, SNORD94, FLJ46066, SOX2, SOX2-OT, TP63, LINC00578, FNDC3B, LEKR1, PTCD3, CD8A, CD8B, LINC01014, MAP1LC3B,
C16orf95, SYTL5, SLC7A14, FBXO31, MB21D2, RNF103, EGFEM1P, MAF, IMMT, LOC400548, CIBAR2, LOC727710, LINC00311, MIR5093, KCNMB2, BANP, FUNDC2P2, TRABD2A, SUCLG1, DNAH6, LINC00273, KLHDC4, SLC7A5, JPH3, CA5A,
CLDN11, TGOLN2, MIR5189, POLR1A, ZFPM1, SKIL, AP1G2, PRKCI, JPH4, DHRS4L2, DHRS2, MIR3182, ST3GAL5, REEP1, ZDHHC7, KIAA0513, IL17C, CYBA, MVD, DHRS4-AS1, DYNLRB2, TMSB10, CMA1, ANAPC1P1, LOC100287036,
ZCCHC14, CARMIL3, NRL, CPNE6, ZNF469, PSME1, PSME2, FITM1, EMC9, DCAF11, PCK2, DHRS4L1, GPR160, SEC62, LOC100128164, SAMD7, LRRIQ4, ZFHX2, THTPA, CEBPE, C14orf119, CRISPLD2, COX4I1, CTSG, GZMH,
GZMB, RNF31, CLMB, MIR1910, TSSK4, MDP1, IRF9, IPO4, CHMP4A, REC8, TM9SF1, TINF2, GMPR2, NEDD8-MDP1, NEDD8, GINS2, TGM1, GSE1, FOXF1, ELMOD3, CAPG, FENDRR, SH2D6, RETSAT, RNF166,
SNAI3, SNAI3-AS1, KCMF1, VAMP8, PABPN1L, MIR4722, TRAPPC2L, CTU2, FLJ30679, MTHFSD, FOXL1, FOXC2, CDT1, APRT, KLHL36, HSBP1, GALNS, COTL1, NLGN1, TCF7L1, OR10G3, SALL2, MIR208B, PPP1R2, HSD17B2,
ATOH8, LOC284950, OR10G2, DHRS4, DNAAF1, HSDL1, PHC3, LRRC31, LRRC34, OSGIN1, FBXO45, LOC100129617, DAD1, USP10, CDH24, REM2, SLC7A8, C14orf93, MIR4707, RBM23, AJUBA, PRMT5, HAUS4, ACIN1, PSMB11,
PSMB5, GNLY, SFTPB, EMC8, PIEZO1, CBLN3, ABHD4, SDR39U1, KHNYN, NFATC4, RIPK3, NYNRIN, ADCY4, CIDEB, NOP9, LTB4R, RABGGTA, LTB4R2, DHRS1, LOC146513, LINC00917, LRP10, SLC7A7, OXA1L, VAMP5,
RNF181, TMEM150A, C2orf68, USP39, NGDN, MMP14, MRPL52, LOC100630918, MAT2A, GGCX, METTL3, TERF2, MEAK7, RPGRIP1, SNORD8, TOX4, RAB2B, SUPT16H, SNORD9, CHD8, LINC00304, LOC400558, MIR208A, ACSF3, WFDC1,
KCNG4, SDR42E1, OR4E2, CBFA2T3, CYB5B, TAF1C, MBTPS1, ADAD2, NECAB2, ACTRT3, MYNN, TERC, DIAPH2, GARIN6, STXBP6, MPHOSPH6, KCNB2, MLYCD, SPATA2L, MIR1538, BCL2L2, PABPN1, BCL2L2-PABPN1, PPP1R3E, SLC22A17,
MYH6, EFS, IL25, CMTM5, CDH15, SLC22A31, ATP2C2, MYH7, SPMIP9, EIF2AK3, ZNF778, LOC654342, SLC38A8, SPATA33, CHMP1A, CDK10, LINC00641, NFAT5, IRF8, MIR4720, HOMEZ, GAN, FOXI3, RPIA, ANKRD36BP2,
DPEP1, DLG1, TFRC, OR5AU1, HNRNPC, SNORD68, SPG7, OR4K13, MIR4436A, CPNE7, RPL13, VPS9D1, VPS9D1-AS1, CENPN, ATMIN, C16orf46, GCSH, TMEM253, ZNF219, SPIRE2, URAHP, GAS8-AS1, PRDM7, DBNDD1, BCO1,
ZDHHC14, CMC2, THNSL2, UBE2MP1, PLCG2, OR6S1, ANKRD11, RNASE1, ZNF276, RNASE7, ARHGEF40, RNASE8, TPPP2, NDRG2, RNASE13, AFG3L1P, OR4K17, CDH13, FANCA, SLC39A2, METTL17, OR4K14, RNASE2, KRCC1, MIR4780,
SMYD1, FABP1, PDCD1LG2, ANG, OR4L1, RNASE6, EDDM3B, RNA5SP411, EDDM3A, TCF25, PKD1L2, CENPBD1P, SI, MC1R, GPC6, DRC4, LGALS9B, LINC02914, OR4N5, WWOX, RNASE9, RPPH1, PARP2, RNASE12, RNASE11,
OR4K15, OR11G2, LOC220729, TUBB3, SYNE3, SCARNA13, SNHG10, GLRX5, GGT8P, PNP, RNASE10, SNORD126, CCNB1IP1, TTC5, KIF26A, MIR203A, ASPG, MIR203B, MOK, WDR20, ZNF839, ZC3H18, CCDC88A, TUNAR, TCL1A,
TCL6, TCL1B, LINC01550, LINC02167, ATP5MJ, TDRD9, RD3L, PPP1R13B-DT, HSP90AA1, DIO3, DIO3OS, MIR1247, OSGEP, APEX1, KLHL33, PIP4P1, TEP1, DEF8, RNASE4, OR11H4, OR11H6, CINP, CFAP47

Low copy number (477):
GNG12, ATXN7L1, KCNC4, ANKRD20A12P, AKR1C2, PPIAL4G, AKR1C3, SYT6, MATN1, HAO2, RUMY4, FXN, SLC35A3, MIR5698, PLPPR4, MIR553, VCAM1, LRRC39, GPR88, RTCA, DBT, LINC01349, EXTL2, SNX7, FAM238C,
SMIM35, EPHA3, HCFC1, KCND3, IL5RA, ARHGAP4, RENBP, MIR4462, ATP11A, TREX2, AVPR2, NAA10, SLC71A1, FRRS1, TRMT13, PLPPR5, CDC14A, RNPC3, DPH5, PPIAL4E, SASS6, ACTG1P4, AMY2B, WHRN, ASAP2,
ZAN, ENDOD1, MYLK4, MIR548F5, DNAJA1P5, S1PR1, SLC30A7, SRGAP2B, DDX11-AS1, PRKCG, FCGR1BP, H2BP1, RUMY2, FGF1, H2BW1, VAV3-AS1, PRMT6, PALMD, LOC100129620, HENMT1, PRPF38B, EEIG2, DRAM2, CEPT1, CIMAP3,
LRIF1, CD53, PXDNL, KCNA3, KCNA2, MIR5692A1, GSTM5, EPS8L3, GSTM3, ALX3, SLC6A17, UBL4B, RBM15, RUSC2, CCDC171, CLCN4, LAMTOR5, PROK1, CYMP, KCNA10, NBPF15, SLC16A4, OLFM3, TMPRSS11E, INKA2-AS1,
RAP1A, LINC01160, ATP5PB, OVGP1, C1orf162, WDR77, DDX20, SPATA42, FNDC7, GPSM2, MIR197, GNAT2, GPR61, SYPL2, AMPD2, CYB561D1, ATXN7L2, GNAI3, SCARNA2, TMEM167B, TAF13, PSMA5, PSRC1, CELSR2, SARS1,
MYBPHL, CHI3L2, DENND2D, LRCH1, AHCYL1, CSF1, STRIP1, SLC16A1, AKR7A2P1, LOC643441, PHTF1, PTPN22, AP4B1-AS1, BCL2L15, CAPZA1, TAFA3, MOV10, PPM1J, RHOC, SLC25A24, RSBN1, MIR4256, CTTNBP2NL, WNT2B, TNFRSF11A,
ROCK1P1, AGL, LOC100129138, COL11A1, PGBP, AMIGO1, SORT1, CFAP276, ELAPOR1, ZNF697, GSTM4, NOTCH2, NBPF7P, REG4, ADAM30, ATP1A1, ATP1A1-AS1, MAB21L3, MIR320B1, ACTR3BP5, HIPK1, LINC00999, EMBP1, AP4B1, DCLRE1B,
ST7L, LOC440600, PNPLA5, HSD3B1, CSDE1, SIKE1, NRAS, PDE4DIP, INKA2, CHIA, PHGDH, LINC00622, TTF2, MIR942, SLC22A15, NHLH2, CD58, CD2, SEPTIN7P9, WARS2, MAGI3, TRIM45, MAN1A2, VTCN1, HSD3B2,
DENND2C, BCAS2, TSHB, TSPAN2, COLEC12, STXBP3, TBX15, LHFPL3, LINC00558, TRIM33, SYCP1, AMPD1, EFCAB6, PGM5-AS1, BIN1, ADORA3, VANGL1, TUBB8, HSD17B7P2, PTGFRN, OLFML3, PABIR1, PRKACG, THADA, ANK3,
HAUS7, LOC645166, TMEM252, CLCC1, LOC100129055, ZNF33A, CASQ2, NBPF10, HMGCS2, NGF, ARSL, ARSD, NBPF9, LOC653513, PFN1P2, PGM5, OR11H12, ZNF25, CD101, LRIG2, CHIAP2, NOTCH2NLA, WDR3, SPAG17, GDAP2,
TENT5C, NBPF6, ZNF37A, BANCR, ENTREP1, SEC22B, LOC642426, SUV39H2, RPP38, RPP38-DT, ACBD7, OLAH, PPIAP30, DCLRE1C, MEIG1, ZNF33BP1, SAXO1, CDNF, OPTN, PRPF18, MTRNR2L7, LOC283070, MINDY3, GNRHR2, PEX11B,
RBM8A, IL15RA, ANKRD16, HJV, ITGA10, TXNIP, POLR3GL, ANKRD34A, LIX1L, NMT2, ZNF248, MIR1265, MCM10, HSPA14, PHYH, UCMA, BEND7, SEPHS1, WDR47, CTSO, ITGB1, SEC61A2, NUDT17, DHTKD1, FBH1,
PIAS3, NUDT5, POLR3C, CD160, GDI2, TASOR2, MIR4480, FAM171A1, MIR3155A, MIR3155B, GPHRA, GDA, TJP2, UPF2, AKR1C1, MIR4683, FZD8, PDZK1, RBM17, ANKRD35, RNF115, MST1P2, C9orf57, ZEB1-AS1, VAV3,
NTNG1, GJD4, PTCHD3P1, LYZL1, LINC00837, MTPAP, LINC00838, CREM, LINC00705, MANCR, ARHGAP12, CDC123, PITRM1-AS1, KIF5B, MASTL, LRRC37A6P, ACBD5, CEMIP2, HSD3BP4, CUL2, LINC00710, SFTA1P, CELF2-AS2, PRDM16, WAC-AS1,
TMEM132B, PRKCQ-AS1, PRKCQ, BAMBI, CCDC7, MAP3K8, JCAD, PROSER2-AS1, NBPF11, ECHDC3, ABHD17B, RAB18, ODAD2, AKR1E2, LYZL2, YME1L1, C9orf85, WAC, ITIH2, KIN, ATP5F1C, CROCCP2, PROSER2, MKX, USP6NL,
IL2RA, EPC1, PFKFB3, PTCHD3, CCNY, PITRM1, ITIH5, GATA3-AS1, TAF3, SHB, LOC399715, ANKRD26, ZEB1, ITGA8, MIR604, MIR938, LINC00700, KLF6, NRP1, NDE1, AKNAD1, GALNT15, SFMBT2, FAM238B, FAM238A,
MYH11, GATA3, DIP2C-AS1, MIR5699, PFKP, AKR1C6P, ADARB2-AS1, LINC00200, IDI1, IDI2-AS1, IDI2, GTPBP4, LARP4B, GPR158-AS1, ARL5B, CCDC3, PDSS1, FAM135B, COMMD3, COMMD3-BMI1, SPAG6, LOC100499489, BMI1, EBLN1, LOC100130992,
NEBL-AS1, THNSL1, MIR4675, ST8SIA6-AS1, HACD1, MIR1915HG, MIR1915, SKIDA1, NEBL, NET1, CALML3, UCN3, TUBAL3, CALML5, GRM5, OTUD1, APBB1IP, C10orf67, PTF1A, GAD2, KCNH1, ENKUR, DNAJC1, SLC39A12-AS1, ST8SIA6,
TRDMT1, C1QL3, AKR1C8, MYO3A, ZMYND11, MIR603, NSUN6, ANKRD30A, LINC00707, MLLT10, VIM, PIP5K1B, ABI1, MSRB2, WDR37, PRTFDC1, PRODH, FAM107B, IGSF3, ARHGAP21, CSE1L, KIF12, MIR455, LINC00323, MIR3197,
PLAC4, AKR1C4
